BARHL1 (Homo sapiens): relations recorded in curated interaction databases

BARHL1 interacts with MED7 (IntAct/BioGRID) [PMID 17353931]; TLE1 (IntAct/BioGRID) [PMID 20211142]; TLE2 (IntAct/BioGRID) [PMID 20211142].